Organism: Homo sapiens
Source: DGIdb

Targets (4):
- JAK1 (Janus kinase 1): inhibitor; GuideToPharmacology
- TYK2 (tyrosine kinase 2): inhibitor; GuideToPharmacology
- JAK3 (Janus kinase 3): inhibitor; GuideToPharmacology
- JAK2 (Janus kinase 2): inhibitor; GuideToPharmacology

Compound: GDC-0214
